Organism: Homo sapiens
Source: Harmonizome dataset DisGeNET Gene-Disease Associations
Set type: disease
Association: gene-disease associations curated from genetic association studies
Measurement: genetic association by data aggregation from genome-wide association and other genetic association studies

Genes (36):
LTF IL6R PLG CRP TLR2 MOK TTR SAA4 TARDBP IL1A IL1B IL18 SAA1 CYCS TLR4 IL6 AGER HGF GSN APOA2 LEP TNFRSF1A MBL2 APCS MAZ
IFNA2 HLA-DRB1 CD14 NLRP3 PYCR1 SAA2 MEFV IL1RN IAPP TNF MMP1

Gene set: Aa Amyloidosis
Link: https://www.disgenet.org/browser/0/1/0/C3536715
